Organism: Homo sapiens
Source: Enrichr library Azimuth 2023
Set type: marker genes of a cell type
Resource: https://azimuth.hubmapconsortium.org/

Genes (9):
- THSD7B (thrombospondin type 1 domain containing 7B)
- ADAMTS20 (ADAM metallopeptidase with thrombospondin type 1 motif 20)
- CSMD1 (CUB and Sushi multiple domains 1)
- KLHL14 (kelch like family member 14)
- ZNF385D (zinc finger protein 385D)
- EFNA5 (ephrin A5)
- NIBAN1 (niban apoptosis regulator 1)
- MGAT4C (MGAT4 family member C)
- SST (somatostatin)

Set: Motor Cortex-cluster-SST+ FBN2+ Layer 5-6 GABAergic Neuron
